# Tricarboxylic acid (TCA) cycle and respiratory electron transport

Organism: Homo sapiens
Source: Enrichr library BioPlanet 2019
Set type: genes taking part in a curated pathway
Resource: https://tripod.nih.gov/bioplanet/

Genes (117):
ACO2, ADHFE1, ATP5F1A, ATP5F1B, ATP5F1C, ATP5F1D, ATP5F1E, ATP5MC1, ATP5ME, ATP5MF, ATP5MG, ATP5PB, ATP5PD, ATP5PF, ATP5PO, BSG, COX4I1, COX5A, COX5B, COX6A1, COX6B1, COX6C, COX7A2L, COX7B, COX7C,
COX8A, COXFA4, CS, CYC1, CYCS, D2HGDH, DLAT, DLD, DLST, ETFA, ETFB, ETFDH, FH, IDH1, IDH2, IDH3A, IDH3B, IDH3G, L2HGDH, LDHA, LDHB, MDH2, NDUFA1, NDUFA10, NDUFA11,
NDUFA12, NDUFA13, NDUFA2, NDUFA3, NDUFA5, NDUFA6, NDUFA7, NDUFA8, NDUFA9, NDUFAB1, NDUFB1, NDUFB10, NDUFB11, NDUFB2, NDUFB3, NDUFB4, NDUFB5, NDUFB6, NDUFB7, NDUFB8, NDUFB9, NDUFC1, NDUFC2, NDUFS1, NDUFS2,
NDUFS3, NDUFS4, NDUFS5, NDUFS6, NDUFS7, NDUFS8, NDUFV1, NDUFV2, NDUFV3, NNT, OGDH, PDHA1, PDHB, PDHX, PDK1, PDK2, PDK3, PDK4, PDP1, PDP2, PDPR, SDHA, SDHB, SDHC, SDHD,
SLC16A1, SLC16A3, SLC16A8, SUCLA2, SUCLG1, SUCLG2, UCP1, UCP2, UCP3, UQCR10, UQCR11, UQCRB, UQCRC1, UQCRC2, UQCRFS1, UQCRH, UQCRQ
